Set: Coronary Artery Disease
Species: Homo sapiens
Database: Enrichr library GeDiPNet 2023
Set type: genes associated with a disease
Resource: http://gedipnet.bicnirrh.res.in/

Genes (313):
CFTR FGD5-AS1 PLG SEMA5A DDAH2 FHL5 TLR4 DOK3 SMG6 APOC3 HGFAC RPH3A EDN1 GOSR2 DRC3 MAP3K7CL TSPAN14 CD300LF HNRNPM DHX38 PRKCE C2 CASC15 ABCG8 LTA
AFG3L2 MEF2A ANXA11 FOXA3 HHIPL1 CYP21A2 FBRSL1 PAX5 MMP3 LINC01950 ZNF827 ARHGEF12 PON1 SLC2A12 MARK4 DAGLB SBF2-AS1 GNB3 MSL2 BCL2L14 DDX59-AS1 MAP1S MIR3936HG VEGFA TDRKH
CHST9 TRAF6 IRAK1 FGD6 KL LINC02732 ZPR1 CORO1C PAPPA TSPAN9 GCK ANKRD13B CARF CENPO PARP12 TERT PDGFD SLC22A4 ZFPM2 MAD1L1 BMPR1B ARHGAP42 SARS1 NOS3 REST
CSK IL6R PTK7 KDELR2 SRFBP1 BLTP3A STAG1 FNDC3B ARID4A NUP210 LPL STN1 SELENOI UBE2Q2P1 VPS11 COG5 ZNF652 HIF1AP1 CCL2 CELSR2 ARHGEF26 GIP VAT1 CDH13 CORO6
GIGYF2 TMEM163 HNF1A ZEB2 NCOA6 ADTRP ATP1B1 MAST4 CWF19L2 ITGA1 SH2B3 UNC5C ACE R3HDM2 TUBB6 SHROOM3 RRP1B QRICH1 CFB AQP4-AS1 ILRUN NOA1 B4GALNT2 HMOX1 PHB1
TNS1 SCAF11 ASZ1 CCDC97 FKBP5 DCLK2 NBEAL1 BCAP29 TRIB1 AS3MT HTRA1 COL4A2 NAT2 TENT5A ZC2HC1C TCF21 SCARB1 PCSK9 LOX WDR12 BCRP1 PLCL1 C1S SLC22A3 N4BP2L2
CCDC92 PLEKHG1 EML1 JCAD LPAL2 MIA3 AGT LINC01412 COL4A1 ELL PLPP3 MIR146A LIPA CHRNB4 RHOA DAB1 NAA25 ATP2B1 FN1 TEX41 POM121L9P KCNK5 FES ZFPM2-AS1 NPC1
THADA TARID PDS5B ANKS1A IGF2BP1 ADAMTS7 TBX20 NME7 KIAA1217 ABCG5 LINC02398 TGFB1 KCNH7 CD40LG APOA5 CRP PROCR GOT1 BMAL1 HNF1A-AS1 NPPB TPTE2 SERPINH1 LPA CXCL12
PHACTR1 HECTD4 TOMM40 STOML1 MTHFR TEK PLCG2 EHBP1L1 MRTFA IGF2R ABCC10 PDLIM5 GALNT2 C5 APOE MRAS ANGPTL4 DAB2IP SERPINA2 GUCY1A1 MTHFD1L RRBP1 TMEM106B MAT2A LINC02709
ARHGAP15 SORT1 ZHX3 GPR149 KANK2 ST3GAL4 MYO9B BORCS7-ASMT RAB37 FGD5 EPO APOA1 PTGS2 SHOC1 HIVEP2 RSPH6A ARHGAP26 LINC00881 NEDD9 IRS1 ZNF831 HS3ST1 MCF2L SVEP1 ZC3HC1
LRP6 NEK9 BMP1 TENT4A BCAS3 CFDP1 LINC01312 CDKN2B CNNM2 PRDM16 ESR2 GDF15 LMOD1 GGCX AKAP13 ZNF335 CCM2 SETD1B KAT2A ESR1 FLT1 MORF4L1 GGT7 TRPM3 EXOC3L2
ARL15 PECAM1 SMARCA4 LDLR ATPAF2 LINC02542 TCF7L2 PRDM6 KCNJ13 FBF1 ABO MYH11 MRPS6 NDUFA12 ABCA1 THSD7A FURIN SOX6 SWAP70 PCNX3 C5orf67 CDKN2B-AS1 DHX58 ATXN2 TRIM5
KCNAB1 PALLD LRP1 KSR2 RASGEF1B HDAC9 PLEKHA7 MIR146B SMAD3 SUSD2 APCS UMPS PLCG1
